Compound: alprostadil
Species: Homo sapiens
Database: DSigDB
Evidence: approved drug, ChEMBL activity

Targets (5):
- CYP1A2 (cytochrome P450 family 1 subfamily A member 2)
- CYP2C19 (cytochrome P450 family 2 subfamily C member 19)
- CYP2C9 (cytochrome P450 family 2 subfamily C member 9)
- CYP2D6 (cytochrome P450 family 2 subfamily D member 6 (gene/pseudogene))
- CYP3A4 (cytochrome P450 family 3 subfamily A member 4)
